Factor: MIER2 (MIER family member 2) (part 1 of 2)
Species: Homo sapiens
Database: GTRD 20.06
Method: at least one ChIP-seq meta-cluster of the factor in the promoter, -1000 to +100 bp from the transcription start site

Bound genes (4090):
AAAS, AADACP1, AADAT, AAK1, AAR2, AARS2, AASDH, ABCA15P, ABCA17P, ABCA3, ABCB10, ABCC11, ABCC2, ABCC6, ABCF2, ABHD12, ABHD14B, ABHD5, ABITRAM, ABLIM2, ABRAXAS1, ABRAXAS2, ABT1, AC002310.2, AC002470.1,
AC004233.1, AC004233.2, AC004522.3, AC004597.1, AC004839.2, AC004895.1, AC004908.2, AC005041.3, AC005332.4, AC005537.1, AC005609.4, AC005609.5, AC005920.1, AC005972.1, AC005972.3, AC007601.2, AC007637.1, AC008434.1, AC008438.2, AC008443.4, AC008572.1, AC008592.2, AC008608.2, AC008686.1, AC008735.2,
AC008738.1, AC009087.1, AC009126.1, AC009133.4, AC009720.1, AC010319.3, AC010319.5, AC010547.2, AC010761.2, AC010907.2, AC010980.1, AC010997.3, AC011005.4, AC011445.2, AC011468.5, AC011815.1, AC012313.9, AC012358.3, AC012366.1, AC012368.1, AC012506.2, AC013546.1, AC013565.3, AC015795.1, AC015802.4,
AC015802.5, AC015813.1, AC016738.1, AC016773.1, AC018767.3, AC020656.1, AC021016.3, AC022098.4, AC022146.2, AC022511.1, AC023509.3, AC025048.1, AC025766.1, AC026191.1, AC027601.3, AC027644.3, AC048341.2, AC064801.1, AC068205.2, AC068987.2, AC069185.1, AC073842.2, AC073896.4, AC074286.1, AC079305.1,
AC083843.2, AC090229.1, AC091180.5, AC092119.2, AC092675.2, AC092720.1, AC093424.1, AC096920.1, AC098934.4, AC099343.2, AC100835.1, AC103564.1, AC103724.3, AC103925.1, AC103952.1, AC105935.1, AC106028.2, AC108134.2, AC109322.1, AC110769.2, AC112907.1, AC114401.1, AC114803.1, AC116025.2, AC116036.2,
AC118553.1, AC121761.2, AC124067.4, AC126763.1, AC127522.1, AC128709.3, AC133552.5, AC133919.2, AC134312.6, AC135178.4, AC137630.3, AC138512.1, AC139530.1, AC145207.7, AC145285.3, AC233992.3, AC242426.2, AC242426.3, AC243585.2, AC245014.1, AC245014.3, AC254629.1, ACAA1, ACACA, ACACB,
ACAD10, ACAD9, ACAP2, ACAP3, ACAT1, ACAT2, ACBD4, ACCS, ACD, ACER2, ACIN1, ACOT7, ACOX2, ACP3, ACSF2, ACSL3, ACSL5, ACSL6, ACSL6-AS1, ACSM1, ACSM2B, ACSS2, ACSS3, ACTG1, ACTL6B,
ACTN1, ACTN1-DT, ACTR3, ACVR1C, ACY1, ACYP2, ADAM15, ADAM28, ADAM29, ADAMTSL4, ADAP2, ADAR, ADAT1, ADAT2, ADCY7, ADGRA3, ADGRB3, ADHFE1, ADNP, ADPRS, ADRM1, AEBP2, AGFG1, AGGF1, AGK,
AGK-DT, AGO1, AGPS, AGPS-DT, AGT, AGXT, AHCTF1, AHSA2P, AHSG, AIDA, AIFM2, AIP, AJ003147.2, AJ009632.2, AKAIN1, AKAP2, AKIP1, AKIRIN1, AKIRIN2, AKR1B1, AKR1C1, AKTIP, AL008718.2, AL023806.1, AL031665.2,
AL031848.1, AL034428.1, AL049780.2, AL080276.2, AL117378.2, AL121761.1, AL121970.1, AL132711.1, AL133396.2, AL137802.2, AL138831.2, AL139120.1, AL139230.1, AL139412.1, AL157400.3, AL157400.5, AL158152.2, AL161668.1, AL161937.1, AL162591.2, AL163953.1, AL353708.1, AL353708.3, AL353771.1, AL354861.3,
AL355303.1, AL355810.1, AL356310.1, AL356488.2, AL357127.1, AL357558.1, AL358613.2, AL358933.1, AL359232.1, AL360012.1, AL360270.3, AL365356.4, AL365436.2, AL390294.1, AL450992.1, AL499627.1, AL513165.1, AL513211.1, AL583722.2, AL596087.3, AL627171.1, AL691482.3, AL732314.6, ALAD, ALAS1,
ALB, ALDH1L1, ALDH3A2, ALDH3B1, ALDOA, ALDOC, ALG1, ALG10B, ALG3, ALG9, ALKBH1, ALKBH2, ALKBH3, ALKBH6, ALOX12P2, ALPK2, ALYREF, AMBP, AMBRA1, AMER3, ANAPC11, ANAPC15, ANAPC2, ANAPC5, ANG,
ANGPTL8, ANKAR, ANKEF1, ANKHD1, ANKLE2, ANKRD1, ANKRD11, ANKRD13C, ANKRD13C-DT, ANKRD2, ANKRD20A5P, ANKRD24, ANKRD34C-AS1, ANKRD37, ANKRD40, ANKRD46, ANO10, ANO6, ANO7, ANTKMT, ANXA2, ANXA4, ANXA5, AOPEP, AP000769.2,
AP001062.2, AP001107.5, AP001267.1, AP001972.4, AP002761.4, AP003068.1, AP1B1, AP1G2, AP1M1, AP2S1, AP3B2, AP3M2, AP3S2, AP4B1, AP5Z1, APBA1, APBB2, API5, APLP2, APOA1, APOA2, APOB, APOC3, APOL2, APOLD1,
APPBP2, APPL1, APPL2, AQP7, AQR, ARB2A, ARF6, ARFGAP1, ARFGAP3, ARG1, ARHGAP12, ARHGAP17, ARHGAP21, ARHGAP22, ARHGAP24, ARHGAP29, ARHGAP32, ARHGAP4, ARHGAP40, ARHGDIA, ARHGEF1, ARHGEF12, ARHGEF28, ARHGEF37, ARID1A,
ARID5B, ARIH1, ARK2N, ARL14EP, ARL4D, ARL6IP5, ARLN, ARMC5, ARMCX5, ARMCX5-GPRASP2, ARMH3, ARRB1, ARRB2, ARRDC2, ARRDC3, ARSB, ART4, ARV1, ASAP2, ASB1, ASB6, ASCC3, ASH2L, ASIC1, ASIC3,
ASPH, ASPHD1, ASPSCR1, ATAD2, ATAD2B, ATAD5, ATF1, ATF5, ATF7IP, ATF7IP2, ATG101, ATG13, ATG14, ATG16L1, ATG4B, ATOSA, ATP11B, ATP1A1, ATP1A1-AS1, ATP1B2, ATP2A2, ATP2B4, ATP5F1E, ATP5MC2, ATP5MC3,
ATP5MG, ATP5MJ, ATP5PB, ATP5PD, ATP6V0A1, ATP6V0D1, ATP6V0D1-DT, ATP6V1B1, ATP6V1B2, ATP6V1C1, ATP6V1E1, ATP6V1G2, ATP6V1G2-DDX39B, ATP6V1H, ATP8B1-AS1, ATPAF2, ATR, ATXN2, ATXN2L, AUP1, AURKA, AXIN2, AZGP1P2, B3GALNT2, B3GALT6,
B4GALT4, B4GAT1, B4GAT1-DT, B9D2, BABAM2, BANF1, BAP1, BARHL1, BATF2, BAZ2A, BBC3, BBOF1, BBOX1, BBS1, BCAP29, BCAR1, BCAR3, BCAS1, BCAS4, BCKDK, BCL2L1, BCL2L11, BCL3, BCL6, BCRP2,
BDNF, BEND6, BET1, BET1L, BICDL1, BIRC2, BIRC5, BLVRA, BMF, BMPR1A, BNIP1, BNIP3, BOD1, BOD1L1, BORCS7, BPHL, BPIFA4P, BPNT2, BPTF, BRAP, BRCA2, BRD9P1, BRF2, BRIX1, BRME1,
BRMS1, BROX, BRPF1, BRSK2, BSG, BSN, BSN-DT, BSX, BTBD10, BTF3L4, BUB3, BUD23, BUD31, BX284668.6, C10orf88, C11orf52, C11orf65, C11orf68, C11orf97, C12orf57, C12orf76, C15orf40, C16orf46, C16orf86, C17orf100,
C17orf75, C19orf25, C19orf53, C1orf159, C1orf52, C1orf56, C1QBP, C1QTNF1, C1QTNF6, C1S, C2CD3, C2CD4A, C2CD5, C2orf72, C2orf76, C2orf92, C3orf52, C4BPB, C5orf22, C5orf24, C5orf63, C6orf89, C8orf82, CA10, CA15P1,
CA2, CA5A, CA8, CABIN1, CABLES2, CABP1, CABP1-DT, CACNA2D4, CACNB1, CACNG2, CADPS, CALB1, CALM1, CAMK2B, CAMK2D, CAMKK2, CAMTA2, CAP1, CAPN7, CAPNS1, CAPRIN2, CAPS2, CAPZA2, CARD19, CARHSP1,
CARHSP1-DT, CARMIL2, CARTPT, CASKIN2, CASP10, CASP2, CASP4, CASP7, CASP8, CASTOR3P, CATIP, CATSPERD, CATSPERG, CBFA2T2, CBFB, CBLB, CBLN3, CBS, CBX3, CC2D1A, CCAR2, CCDC102B, CCDC106, CCDC107, CCDC126,
CCDC13, CCDC13-AS1, CCDC144NL, CCDC150, CCDC159, CCDC162P, CCDC174, CCDC183, CCDC186, CCDC22, CCDC25, CCDC43, CCDC57, CCDC59, CCDC69, CCDC85A, CCDC86P2, CCDC88A, CCDC88B, CCDC92B, CCDC97, CCL20, CCN2, CCNC, CCND1,
CCNG2, CCNT1, CCNT2, CCR10, CCT4, CCT8, CCZ1, CCZ1B, CCZ1P1, CD300LG, CD68, CD70, CD8A, CDAN1, CDC123, CDC16, CDC23, CDC37L1, CDC37L1-DT, CDC42, CDC42EP2, CDC73, CDH22, CDH23, CDH24,
CDHR2, CDIP1, CDIPT, CDIPTOSP, CDK11A, CDK11B, CDK13, CDK18, CDK4, CDK5, CDK5R1, CDK5RAP1, CDKL3, CDKN1A, CDKN2AIP, CDR2, CDRT15P3, CEACAM1, CEACAM16-AS1, CEACAM7, CEBPG, CELF3, CELF4, CELF6, CELSR3,
CEMP1, CENPB, CENPF, CENPH, CENPP, CENPS, CENPS-CORT, CENPT, CENPU, CENPW, CEP120, CEP15, CEP164, CEP170, CEP350, CEP95, CERS6, CES1, CES2, CES3, CES5A, CETN3, CETN3-AS1, CFAP410, CFAP418,
CFAP52, CFAP54, CFAP61, CFAP65, CFAP65-AS1, CFAP68, CFAP69, CFAP97P1, CFAP99, CFL1, CHCHD4, CHCHD6, CHCT1, CHD1L, CHD8, CHD9, CHFR, CHGB, CHI3L2, CHIC2, CHILL1, CHMP1A, CHMP1B, CHP1, CHPF,
CHRNA4, CHRNB1, CHST13, CHST14, CHST8, CIAO2B, CIAPIN1, CIDECP1, CIRBP, CIT, CITED2, CITED4, CLASP1, CLCN6, CLDN14, CLDN6, CLEC16A, CLIC1, CLIC4, CLIP1, CLK2, CLK3, CLK4, CLN5, CLN8,
CLPB, CLRN1, CLUL1, CMTM3, CMTM8, CMTR2, CNBD2, CNDP2, CNIH2, CNNM4, CNPY2, CNRIP1, CNTD1, CNTNAP2, CNTNAP5, CNTNAP5-DT, COA3, COA6, COA6-AS1, COASY, COG1, COG6, COL16A1, COL1A1, COL6A4P1,
COLEC11, COMMD1, COMMD2, COMMD4, COMMD6, COMMD9, COPA, COPB1, COPB2, COPB2-DT, COPS2, COPS4, COPS6, COPS7A, COPS7B, COPS8, COPS8-DT, COPS9, COQ3, COQ5, COQ9, COX16, COX19, COX20, COX7A2,
COX7C, CPB2, CPD, CPE, CPLX2, CPLX3, CPNE4, CPNE8, CPOX, CPSF1, CPSF4, CPSF7, CPT1B, CRADD, CRBN, CREB1, CRHR1, CRK, CRLS1, CRNKL1, CROCCP2, CROT, CRTC1, CRYBA2, CRYGC,
CRYZ, CSNK1A1, CSNK1D, CSNK2A1, CST9, CSTF1, CSTPP1, CT75, CTDSP1, CTDSP2, CTIF, CTNNA1, CTNNA2, CTNNB1, CTNNBL1, CTNND1, CTSA, CTSB, CTSD, CTXN2, CUEDC1, CUEDC2, CUL4A, CUL7, CUL9,
CWC25, CWF19L2, CXXC1, CYB5D1, CYB5R3, CYB5R4, CYFIP1, CYGB, CYP27B1, CYP2E1, CYP46A1, CYP4F12, CYREN, DAB1, DAGLA, DALRD3, DAPK2, DAPK3, DAXX, DBI, DCAF1, DCAF11, DCAF4, DCBLD2, DCLRE1A,
DCLRE1B, DCLRE1C, DCP1A, DCTN5, DCTPP1, DCUN1D4, DCUN1D5, DDB1, DDC, DDIT4-AS1, DDO, DDX1, DDX11L10, DDX11L5, DDX19A, DDX19A-DT, DDX25, DDX39B, DDX39B-AS1, DDX41, DDX5, DDX51, DDX55, DEAF1, DECR1,
DEDD2, DEF6, DENND11, DENND1B, DENND2B, DENND4B, DENND5B-AS1, DESI2, DET1, DEXI, DFFA, DGAT1, DGCR8, DHDDS, DHFR, DHRS13, DHRS4-AS1, DHRS4L2, DHTKD1, DHX15, DHX16, DHX32, DHX33, DHX40, DHX8,
DIABLO, DIAPH1, DIAPH1-AS1, DISC1, DISP2, DISP3, DLC1, DLG5, DLST, DLX6, DMAP1, DMKN, DNAAF11, DNAAF19, DNAAF3, DNAAF4, DNAAF4-CCPG1, DNAH14, DNAI1, DNAI4, DNAJA3, DNAJB1, DNAJB11, DNAJB2, DNAJB9,
DNAJC1, DNAJC25, DNAJC25-GNG10, DNAJC30, DNAJC9-AS1, DNER, DNLZ, DNMT3A, DNPEP, DNPH1, DNTTIP1, DNTTIP2, DOC2A, DOCK4, DOCK6, DOP1A, DOP1B, DOT1L, DPH1, DPH2, DPH3, DPP3, DPP9, DPY19L3, DPY19L3-DT,
DPY19L4, DRAP1, DRD3, DRG2, DROSHA, DSC2, DSEL-AS1, DST, DSTYK, DTD1, DTD2, DTWD1, DTX4, DUS1L, DUSP11, DUSP16, DUSP18, DUSP19, DUSP22, DUSP28, DVL2, DYNC1LI1, DYNC2LI1, DYNLRB2, DYNLT2,
E2F1, E2F3, E2F4, E2F6, EAPP, ECE2, ECH1, ECI1, ECPAS, ECSIT, EDC4, EDF1, EEF1A1, EEF1A1P45, EEF1AKMT2, EEF2K, EEPD1, EFCAB13, EFCAB14, EFHD1, EFL1, EFNA3, EFR3A, EFTUD2, EIF1AD,
EIF2B4, EIF2B5, EIF3D, EIF3G, EIF3J, EIF3J-DT, EIF4E2, EIF4EBP2, EIPR1, ELAC1, ELAVL3, ELF3, ELK4, ELL3, ELMO1, ELOVL2, ELOVL2-AS1, ELOVL6, ELP1, EMC3, EMID1, EML2, EML2-AS1, EMSY, EMSY-DT,
ENC1, ENDOG, ENKD1, ENPP3, ENSG00000004866, ENSG00000111671, ENSG00000115239, ENSG00000124593, ENSG00000126861, ENSG00000130703, ENSG00000139323, ENSG00000140650, ENSG00000144455, ENSG00000144785, ENSG00000154874, ENSG00000163156, ENSG00000166848, ENSG00000172014, ENSG00000174840, ENSG00000178636, ENSG00000180385, ENSG00000181135, ENSG00000182621, ENSG00000186301, ENSG00000186854,
ENSG00000188002, ENSG00000196826, ENSG00000197912, ENSG00000198211, ENSG00000203546, ENSG00000203709, ENSG00000204060, ENSG00000205794, ENSG00000206828, ENSG00000213204, ENSG00000213228, ENSG00000214369, ENSG00000214465, ENSG00000214646, ENSG00000214900, ENSG00000215154, ENSG00000215483, ENSG00000215878, ENSG00000216775, ENSG00000217372, ENSG00000218363, ENSG00000218617, ENSG00000220347, ENSG00000220804, ENSG00000223349,
ENSG00000223398, ENSG00000223508, ENSG00000223768, ENSG00000224032, ENSG00000224157, ENSG00000224505, ENSG00000224579, ENSG00000224896, ENSG00000225205, ENSG00000225506, ENSG00000225640, ENSG00000225650, ENSG00000225728, ENSG00000225730, ENSG00000225969, ENSG00000225975, ENSG00000226239, ENSG00000226242, ENSG00000226747, ENSG00000226853, ENSG00000227028, ENSG00000227036, ENSG00000227038, ENSG00000227110, ENSG00000227236,
ENSG00000227398, ENSG00000227589, ENSG00000227775, ENSG00000227790, ENSG00000228175, ENSG00000228265, ENSG00000228274, ENSG00000228288, ENSG00000228293, ENSG00000228327, ENSG00000228350, ENSG00000228393, ENSG00000228432, ENSG00000228624, ENSG00000228782, ENSG00000228839, ENSG00000228903, ENSG00000229273, ENSG00000229498, ENSG00000229582, ENSG00000229666, ENSG00000229862, ENSG00000229947, ENSG00000230091, ENSG00000230216,
ENSG00000230310, ENSG00000230438, ENSG00000230695, ENSG00000230952, ENSG00000231113, ENSG00000231170, ENSG00000231188, ENSG00000231840, ENSG00000232504, ENSG00000233098, ENSG00000233396, ENSG00000234279, ENSG00000234535, ENSG00000234678, ENSG00000234688, ENSG00000235010, ENSG00000235354, ENSG00000235371, ENSG00000235628, ENSG00000236107, ENSG00000236255, ENSG00000236514, ENSG00000236617, ENSG00000236816, ENSG00000237027,
ENSG00000237166, ENSG00000237601, ENSG00000237854, ENSG00000237879, ENSG00000238085, ENSG00000238279, ENSG00000239265, ENSG00000239926, ENSG00000241146, ENSG00000241529, ENSG00000242154, ENSG00000242797, ENSG00000244167, ENSG00000245059, ENSG00000245322, ENSG00000245750, ENSG00000245958, ENSG00000246250, ENSG00000247199, ENSG00000247317, ENSG00000247324, ENSG00000247844, ENSG00000248101, ENSG00000248122, ENSG00000248275,
ENSG00000248727, ENSG00000248925, ENSG00000249085, ENSG00000249540, ENSG00000249673, ENSG00000249740, ENSG00000249819, ENSG00000250115, ENSG00000250222, ENSG00000250264, ENSG00000250299, ENSG00000250622, ENSG00000250770, ENSG00000251026, ENSG00000251131, ENSG00000251450, ENSG00000252192, ENSG00000252211, ENSG00000253172, ENSG00000253196, ENSG00000253445, ENSG00000253477, ENSG00000253535, ENSG00000253549, ENSG00000253603,
ENSG00000253695, ENSG00000254233, ENSG00000254363, ENSG00000254699, ENSG00000254732, ENSG00000254893, ENSG00000254929, ENSG00000255104, ENSG00000255136, ENSG00000255254, ENSG00000255267, ENSG00000255508, ENSG00000255517, ENSG00000255585, ENSG00000256372, ENSG00000256591, ENSG00000256594, ENSG00000256825, ENSG00000256861, ENSG00000256950, ENSG00000257135, ENSG00000257355, ENSG00000257800, ENSG00000257878, ENSG00000258017,
ENSG00000258186, ENSG00000258404, ENSG00000258446, ENSG00000258529, ENSG00000258539, ENSG00000258728, ENSG00000259054, ENSG00000259060, ENSG00000259235, ENSG00000259251, ENSG00000259301, ENSG00000259349, ENSG00000259467, ENSG00000259522, ENSG00000259579, ENSG00000259699, ENSG00000259709, ENSG00000259867, ENSG00000259943, ENSG00000260000, ENSG00000260057, ENSG00000260184, ENSG00000260404, ENSG00000260420, ENSG00000260430,
ENSG00000260498, ENSG00000260608, ENSG00000260714, ENSG00000260874, ENSG00000261071, ENSG00000261147, ENSG00000261348, ENSG00000261420, ENSG00000261423, ENSG00000261439, ENSG00000261459, ENSG00000261514, ENSG00000261553, ENSG00000261575, ENSG00000262099, ENSG00000262660, ENSG00000262772, ENSG00000262801, ENSG00000262879, ENSG00000263293, ENSG00000263934, ENSG00000264057, ENSG00000264488, ENSG00000264538, ENSG00000264630,
ENSG00000266202, ENSG00000266501, ENSG00000267001, ENSG00000267036, ENSG00000267084, ENSG00000267110, ENSG00000267140, ENSG00000267228, ENSG00000267241, ENSG00000267699, ENSG00000267750, ENSG00000267751, ENSG00000267986, ENSG00000268107, ENSG00000268230, ENSG00000268643, ENSG00000268744, ENSG00000269139, ENSG00000269476, ENSG00000269546, ENSG00000269921, ENSG00000270299, ENSG00000270316, ENSG00000270344, ENSG00000270954,
ENSG00000271040, ENSG00000271099, ENSG00000271849, ENSG00000271991, ENSG00000272162, ENSG00000272172, ENSG00000272259, ENSG00000272459, ENSG00000272645, ENSG00000272662, ENSG00000272663, ENSG00000272677, ENSG00000272721, ENSG00000272869, ENSG00000273047, ENSG00000273066, ENSG00000273171, ENSG00000273217, ENSG00000274430, ENSG00000275406, ENSG00000275944, ENSG00000276141, ENSG00000276386, ENSG00000276470, ENSG00000276718,
ENSG00000276784, ENSG00000277072, ENSG00000277611, ENSG00000277967, ENSG00000278013, ENSG00000278050, ENSG00000278144, ENSG00000278400, ENSG00000279257, ENSG00000279423, ENSG00000279446, ENSG00000279546, ENSG00000279584, ENSG00000279613, ENSG00000279650, ENSG00000279663, ENSG00000279691, ENSG00000279708, ENSG00000279799, ENSG00000279879, ENSG00000279886, ENSG00000279901, ENSG00000280022, ENSG00000280046, ENSG00000280151,
ENSG00000280152, ENSG00000280187, ENSG00000280331, ENSG00000280671, ENSG00000280890, ENSG00000281126, ENSG00000281656, ENSG00000282836, ENSG00000283162, ENSG00000283196, ENSG00000283208, ENSG00000283245, ENSG00000283352, ENSG00000283590, ENSG00000283619, ENTPD2, ENTPD5, ENTPD6, EP300, EPB41L4B, EPC2, EPCIP-AS1, EPHA3, EPHB3, EPHB4,
EPM2A, EPM2AIP1, EPN1, EPOR, EPRS1, EPS15, EPS8, ERBB3, ERCC1, ERCC5, ERF, ERLEC1, ERMAP, ERMARD, ERMP1, ERN1, ERVK3-1, ESF1, ESPN, ESYT2, ETFA, ETHE1, ETS2, ETV4, EVA1B,
EVI5, EVL, EWSR1, EXD1, EXD3, EXOC2, EXOC3L1, EXOC3L4, EXOC6B, EXOC7, EXOSC3, EXOSC4, EXOSC6, EXOSC9, EXTL1, EXTL3, F5, F7, FAAH, FABP1, FABP5P3, FADS1, FAH, FAHD1, FAM107B,
FAM114A2, FAM117B, FAM135B, FAM13B, FAM157A, FAM169A, FAM187A, FAM193B, FAM219A, FAM21EP, FAM222A, FAM222A-AS1, FAM227B, FAM228B, FAM234B, FAM237A, FAM3A, FAM47E, FAM47E-STBD1, FAM66B, FAM86B3P, FAM86HP, FAM86JP, FAM86KP, FAM8A1,
FAN1, FANCA, FANCD2, FANCI, FANK1, FAR2P3, FARP1, FASN, FASTKD2, FASTKD5, FBLL1, FBN3, FBXL12, FBXL15, FBXL17, FBXL4, FBXL9P, FBXO25, FBXO32, FBXO34, FBXO34-AS1, FBXO38, FBXO46, FBXO5, FCGRT,
FCHSD1, FDFT1, FDXACB1, FGA, FGD4, FGF12, FGF12-AS2, FGF18, FGFR1, FGFR4, FHIT, FIGN, FIRRM, FITM2, FKBP5, FKBP7, FKBP9, FLRT3, FLT3LG, FLVCR2, FMNL3, FMO4, FN1, FNDC3A, FNDC3B,
FNDC5, FNIP1, FO704657.1, FOS, FOSL2, FOXA2, FOXJ3, FOXN2, FPGS, FRA10AC1, FRG1BP, FRG1CP, FRG1HP, FRRS1, FRS3, FSIP2, FSTL5, FTL, FTO, FXN, FYN, FZD5, G2E3, G3BP2, G6PC3,
GABBR1, GABBR2, GABRA1, GABRB3, GABRE, GAD1, GADD45B, GAK, GAL3ST1, GALK2, GALNT12, GALNT4, GALT, GAPVD1, GATAD2A, GBA1, GBA1LP, GCA, GCC2, GCH1, GCLM, GCM2, GCNT2, GDAP1L1, GDF9,
GEMIN6, GEMIN7, GET1, GFI1, GFI1B, GFM1, GGA3, GGACT, GGCX, GGT1, GHET1, GHR, GID4, GIHCG, GINS3, GIPC1, GIT1, GJC3, GLDC, GLI1, GLIPR1L1, GLIS2-AS1, GLOD4, GLRA1, GLRA2,
GLT8D2, GLTPD2, GLUD1, GLYCTK, GLYR1, GMEB2, GMPS, GNAI2, GNAL, GNAS, GNB1L, GNE, GNG4, GNG5, GNPDA2, GOLGA2, GOLGA7B, GOLGA7B-DT, GOLGA8A, GOLGA8B, GOLIM4, GOLT1B, GORASP1, GORASP2, GOSR1,
GOT2, GPBP1L1, GPCPD1, GPHN, GPHRB, GPI, GPN2, GPN3, GPR108, GPR155, GPR158, GPR19, GPR35, GPR39, GPR6, GPRC5B, GPRC5C, GPRIN1, GPS2, GPSM3, GPX4, GREB1, GRIA2, GRIFIN, GRIN1,
GRIN2A, GRK4, GRM1, GRM2, GRSF1, GRWD1, GSE1, GSK3B, GSK3B-DT, GSPT1, GSR, GSTA4, GSTCD, GSTO1, GSX1, GTF2A1, GTF2A1-AS1, GTF2A2, GTF2B, GTF2E1, GTF2E2, GTF2H2C, GTF2H4, GTF2IP12, GTF2IP4,
GTF3C1, GTF3C3, GTF3C6, GUCD1, GUCY1A2, GUSB, GUSBP1, GUSBP2, GUSBP5, H1-4, H1-9P, H2AZ1, H2BC8, H3-3A, H3P41, H4C3, H4C5, H4C8, HAAO, HACE1, HAGH, HAGLR, HAL, HAPLN1, HARBI1,
HAUS8, HAX1, HBZP1, HCFC2, HCG15, HCG9, HCN1, HDAC2, HDAC4, HDAC4-AS1, HDAC5, HEBP2, HECTD4, HELQ, HELZ, HEMK1, HEMK2, HERC3, HERPUD2, HERPUD2-AS1, HES1, HES4, HESX1, HEXIM1, HEXIM2,
HEY1, HGD, HGSNAT, HHATL, HIBCH, HIC1, HID1, HINT3, HIRA, HIRIP3, HISLA, HJV, HLF, HM13, HMGA1, HMGB1, HMGN3, HMGN4, HMGN5, HMGXB3, HMOX2, HNF1A, HNF1A-AS1, HNF4A-AS1, HNMT,
HNRNPA2B1, HNRNPAB, HNRNPC, HNRNPD, HNRNPF, HNRNPH3, HNRNPUL2, HNRNPUL2-BSCL2, HOMER1, HOXA13, HOXD1, HPCAL1, HPN, HPS4, HRH3, HROB, HS3ST2, HSD11B2, HSD17B1-AS1, HSD17B11, HSD17B2, HSD17B4, HSD17B7, HSF2, HSF4,
HSP90AA1, HSP90B1, HSPA4, HSPA8, HSPD1, HSPD1P12, HSPE1, HSPE1-MOB4, HTR1A, HTR4, HTR5A, HTRA2, HTT, HUS1, HYAL1, HYAL3, HYOU1, HYPK, ICA1L, ICE1, ID1, ID2, ID2-AS1, IDH1, IDH3B,
IDH3G, IDI1, IER2, IER3, IER3IP1, IER5, IFNGR1, IFRD2, IFT20, IFT38, IFT56, IFT88, IFTAP, IGDCC4, IGF2BP2, IGFBP1, IGFL4, IGLV6-57, IGSF10, IKZF3, IL11RA, IL17B, IL1B, IL23A, IL34,
IL4I1, IL5, IL6ST, IL6ST-DT, IL7, IL9, ILF3, ILF3-DT, IMPDH2, INHBE, INKA1, INO80B, INO80B-WBP1, INO80C, INO80E, INPP1, INPP4A, INSR, INTS12, INTS14, INTS5, INTS6, INTS6-AS1, INTS7, IPO13
